Organism: Candida albicans SC5314
Source: Gene Ontology annotations
Aspect: cellular component
Evidence codes: IBA biological aspect of ancestor; IEA electronic annotation; ISS sequence or structural similarity

Genes annotated directly (3):
- PGA63 (Pga63p): located in, IEA
- ACT1: located in, ISS PMID:2685762 | is active in, IBA
- COF1 (cofilin): located in, IEA | is active in, IBA

Genes annotated directly: is active in, IBA (8):
RVS167, MYO2, RVS162, CAALFM_C108840WA, MYO5, RVS161, ARP7, CAALFM_C207640WA

Further genes annotated to more specific terms (63):
- ABP1 (Abp1p)
- ABP2 (Abp2p)
- ACF2 (Acf2p)
- ARC15 (Arc15p)
- ARC18 (Arc18p)
- ARC19 (Arc19p)
- ARC35 (Arc35p)
- ARC40 (Arc40p)
- ARP1 (actin-related protein 1)
- ARP2 (actin-related protein 2)
- ARP3 (actin-related protein 3)
- BMH1 (14-3-3 family protein)
- BNI1 (formin)
- BNR1 (Bnr1p)
- CAALFM_C106700WA (uncharacterized protein)
- CAALFM_C114060WA (17-beta-hydroxysteroid dehydrogenase-like protein)
- CAALFM_C204850CA (uncharacterized protein)
- CAALFM_C206770WA (uncharacterized protein)
- CAALFM_C209630CA (uncharacterized protein)
- CAALFM_C209710CA (uncharacterized protein)
- CAALFM_C301510WA (phosphatidate phosphatase)
- CAALFM_C401950WA (F-actin-capping protein subunit beta)
- CAALFM_C503370CA (uncharacterized protein)
- CAALFM_C504890CA (uncharacterized protein)
- CAALFM_C600660CA (uncharacterized protein)
- CAALFM_CR00600CA (uncharacterized protein)
- CAALFM_CR01180WA (uncharacterized protein)
- CAALFM_CR03520CA (uncharacterized protein)
- CAALFM_CR10190CA (uncharacterized protein)
- CDC10 (septin)
- CDC12 (septin)
- CDC14 (phosphoprotein phosphatase)
- CDC3 (septin)
- CDC42 (Rho family GTPase)
- CHC1 (clathrin heavy chain)
- CLC1 (Clc1p)
- CMD1 (calmodulin)
- CMP1 (calcineurin catalytic subunit A)
- CRN1 (Crn1p)
- CSC25 (Ras family guanine nucleotide exchange factor)
- CST20 (mitogen-activated protein kinase kinase kinase kinase)
- DBF2 (serine/threonine-protein kinase)
- DNM1 (dynamin-related GTPase)
- ENG1 (endo-1,3(4)-beta-glucanase)
- ENT2
- GSC1 (1,3-beta-glucan synthase)
- HOF1 (formin-binding protein)
- INT1 (Int1p)
- IQG1 (Iqg1p)
- MLC1 (Mlc1p)
- MYO1 (myosin 1)
- RAS1 (Ras family GTPase)
- RGA2 (Rga2p)
- RGD1 (Rgd1p)
- SAC6 (fimbrin)
- SEC8 (exocyst subunit)
- SLA2 (Sla2p)
- SPA2 (Spa2p)
- SSU81 (osmosensor)
- TPD3 (protein phosphatase 2A structural subunit)
- TPM2 (tropomyosin)
- WAL1 (actin-binding protein)
- XOG1 (glucan 1,3-beta-glucosidase)

GO term: actin cytoskeleton
The part of the cytoskeleton (the internal framework of a cell) composed of actin and associated proteins. Includes actin cytoskeleton-associated complexes.
Identifier: GO:0015629
Parent terms: is a cytoskeleton
Child terms with annotated genes: dynactin complex (4); actin filament (7); Arp2/3 protein complex (7); F-actin capping protein complex (2); myosin complex (6); cortical actin cytoskeleton (55); actin filament bundle (4); actin body (3); mating projection actin fusion focus (9)
